Organism: Schizosaccharomyces pombe
Source: PomBase single-locus phenotype annotations

Genes whose perturbation gives this phenotype (2):
- cwh43 (glycosylceramide biosynthesis protein): cwh43-G753R (amino_acid_mutation, Not assayed or wild type, Other) PMID:30072439
- fep1 (Fe-sensing transcription factor Fep1): fep1delta (deletion, Substance quantification) PMID:20435771

Phenotype: increased cellular ferrichrome level
A cell phenotype observed in the vegetative growth phase of the life cycle in which the amount of one or more ferrichromes measured in a cell is higher than normal.
Identifier: FYPO:0005729
Synonyms: increased cellular ferrichrome level during vegetative growth
Parent terms: is a increased level of substance in cell during vegetative growth
